fatty acid alpha-hydroxylase activity (GO:0080132)
Mus musculus, miEAA, GO Annotations indirect mature

microRNAs (1):
- mmu-miR-26a-5p
